# coniferyl-alcohol glucosyltransferase activity

Organism: Arabidopsis thaliana
Source: Gene Ontology annotations
Aspect: molecular function
Evidence codes: EXP inferred from experiment; IBA biological aspect of ancestor; IDA direct assay; IEA electronic annotation; IMP mutant phenotype

Catalysis of the reaction: coniferyl alcohol + UDP-D-glucose = coniferin + UDP.

Genes annotated directly (3):
- UGT72E3 (UDP-Glycosyltransferase superfamily protein): enables, IDA PMID:15907484; EXP PMID:24667164; IEA; IBA
- UGT72E1 (UDP-glucosyl transferase 72E1): enables, IDA PMID:15907484; IBA
- UGT72E2 (UDP-Glycosyltransferase superfamily protein): enables, EXP PMID:11042211; IDA PMID:15907484; IMP PMID:16995900; EXP PMID:21149736; 3 more

Identifier: GO:0047209
Parent terms: is a UDP-glucosyltransferase activity
